Organism: Homo sapiens
Source: Harmonizome dataset COMPARTMENTS Text-mining Protein Localization Evidence Scores
Set type: cellular component
Association: protein-cellular component associations from automated text-mining of biomedical literature
Measurement: association by text-mining

Genes (37):
EFEMP1 AFG2A RPAP3 GCSAM SECISBP2 SERPINH1 UPK1A FLCN BTNL2 MAP3K20 PAEP CILK1 SERPINA2 LGALS3BP PAPPA CFB UMOD GNAS ISL1 PLS1 ADAM17 BSG APC GP2 HBEGF
ITGA5 CD46 NDUFAB1 MUC5B RNASE1 CLEC3A CLEC2B CLEC10A CD69 LOX IL10 LAP3

Gene set: pilus part
Any constituent part of a pilus, a proteinaceous hair-like appendage on the surface of bacteria ranging from 2-8 nm in diameter. (Gene Ontology, GO_0044443)
